microRNA set: CELF1
Species: Homo sapiens
Database: miEAA, NPInter mature

microRNAs (271):
hsa-miR-103a-2-5p, hsa-miR-105-3p, hsa-miR-107, hsa-miR-10a-3p, hsa-miR-10b-3p, hsa-miR-1197, hsa-miR-1207-3p, hsa-miR-122-3p, hsa-miR-1226-3p, hsa-miR-1246, hsa-miR-1251-5p, hsa-miR-1252-5p, hsa-miR-1253, hsa-miR-125b-2-3p, hsa-miR-1266-5p, hsa-miR-127-3p, hsa-miR-1271-5p, hsa-miR-1286, hsa-miR-129-2-3p, hsa-miR-1290, hsa-miR-1293, hsa-miR-1297, hsa-miR-1298-5p, hsa-miR-1299, hsa-miR-1306-3p,
hsa-miR-130a-3p, hsa-miR-132-3p, hsa-miR-133a-3p, hsa-miR-133b, hsa-miR-136-3p, hsa-miR-138-2-3p, hsa-miR-139-3p, hsa-miR-140-3p, hsa-miR-141-3p, hsa-miR-142-3p, hsa-miR-144-3p, hsa-miR-145-3p, hsa-miR-146a-3p, hsa-miR-146b-3p, hsa-miR-148a-3p, hsa-miR-148b-3p, hsa-miR-150-3p, hsa-miR-151a-3p, hsa-miR-151b, hsa-miR-15a-3p, hsa-miR-15b-3p, hsa-miR-16-1-3p, hsa-miR-16-2-3p, hsa-miR-181c-3p, hsa-miR-182-3p,
hsa-miR-1825, hsa-miR-183-3p, hsa-miR-185-3p, hsa-miR-186-3p, hsa-miR-188-3p, hsa-miR-1913, hsa-miR-1915-3p, hsa-miR-195-3p, hsa-miR-196a-3p, hsa-miR-198, hsa-miR-199a-5p, hsa-miR-199b-5p, hsa-miR-19a-3p, hsa-miR-19b-1-5p, hsa-miR-200a-3p, hsa-miR-204-5p, hsa-miR-205-3p, hsa-miR-20a-3p, hsa-miR-21-3p, hsa-miR-211-5p, hsa-miR-2115-3p, hsa-miR-2116-3p, hsa-miR-212-3p, hsa-miR-212-5p, hsa-miR-214-3p,
hsa-miR-218-1-3p, hsa-miR-218-2-3p, hsa-miR-219a-5p, hsa-miR-22-3p, hsa-miR-2276-3p, hsa-miR-2355-5p, hsa-miR-23a-3p, hsa-miR-23b-3p, hsa-miR-23c, hsa-miR-26a-2-3p, hsa-miR-26b-3p, hsa-miR-27a-3p, hsa-miR-27b-3p, hsa-miR-297, hsa-miR-302a-3p, hsa-miR-302b-3p, hsa-miR-302c-3p, hsa-miR-302d-3p, hsa-miR-302e, hsa-miR-3064-3p, hsa-miR-3065-3p, hsa-miR-3074-3p, hsa-miR-30a-3p, hsa-miR-30b-3p, hsa-miR-30c-1-3p,
hsa-miR-30d-3p, hsa-miR-30e-3p, hsa-miR-31-5p, hsa-miR-3120-3p, hsa-miR-3121-3p, hsa-miR-3123, hsa-miR-3125, hsa-miR-3127-5p, hsa-miR-3129-5p, hsa-miR-3130-3p, hsa-miR-3132, hsa-miR-3133, hsa-miR-3145-3p, hsa-miR-3146, hsa-miR-3148, hsa-miR-3153, hsa-miR-3156-5p, hsa-miR-3158-3p, hsa-miR-3160-3p, hsa-miR-3161, hsa-miR-3163, hsa-miR-3167, hsa-miR-3168, hsa-miR-3173-3p, hsa-miR-3183,
hsa-miR-3184-3p, hsa-miR-3185, hsa-miR-3201, hsa-miR-320e, hsa-miR-329-3p, hsa-miR-330-3p, hsa-miR-331-3p, hsa-miR-335-3p, hsa-miR-338-3p, hsa-miR-339-3p, hsa-miR-339-5p, hsa-miR-33a-3p, hsa-miR-33b-3p, hsa-miR-346, hsa-miR-34a-3p, hsa-miR-34b-3p, hsa-miR-362-3p, hsa-miR-369-3p, hsa-miR-370-3p, hsa-miR-372-3p, hsa-miR-373-3p, hsa-miR-374a-3p, hsa-miR-374b-3p, hsa-miR-376a-5p, hsa-miR-377-3p,
hsa-miR-378b, hsa-miR-378h, hsa-miR-382-5p, hsa-miR-409-5p, hsa-miR-421, hsa-miR-423-5p, hsa-miR-424-3p, hsa-miR-425-5p, hsa-miR-4257, hsa-miR-4260, hsa-miR-4261, hsa-miR-4268, hsa-miR-4270, hsa-miR-4272, hsa-miR-4274, hsa-miR-4277, hsa-miR-4286, hsa-miR-4290, hsa-miR-4291, hsa-miR-4300, hsa-miR-4306, hsa-miR-4307, hsa-miR-4308, hsa-miR-4310, hsa-miR-4328,
hsa-miR-4330, hsa-miR-4465, hsa-miR-448, hsa-miR-449c-3p, hsa-miR-466, hsa-miR-4782-5p, hsa-miR-486-3p, hsa-miR-493-3p, hsa-miR-494-3p, hsa-miR-495-3p, hsa-miR-497-3p, hsa-miR-498-5p, hsa-miR-499a-3p, hsa-miR-500a-3p, hsa-miR-500b-5p, hsa-miR-501-3p, hsa-miR-502-5p, hsa-miR-504-5p, hsa-miR-505-3p, hsa-miR-507, hsa-miR-508-3p, hsa-miR-510-5p, hsa-miR-512-3p, hsa-miR-514b-3p, hsa-miR-517-5p,
hsa-miR-518d-3p, hsa-miR-518e-3p, hsa-miR-518f-3p, hsa-miR-5195-3p, hsa-miR-519a-3p, hsa-miR-519b-3p, hsa-miR-519c-3p, hsa-miR-520a-3p, hsa-miR-520b-3p, hsa-miR-520c-3p, hsa-miR-520d-3p, hsa-miR-520e-3p, hsa-miR-522-3p, hsa-miR-523-3p, hsa-miR-525-3p, hsa-miR-526a-5p, hsa-miR-532-3p, hsa-miR-539-5p, hsa-miR-545-3p, hsa-miR-548a-5p, hsa-miR-548b-3p, hsa-miR-548c-3p, hsa-miR-548d-3p, hsa-miR-548h-5p, hsa-miR-548i,
hsa-miR-548j-5p, hsa-miR-548m, hsa-miR-548n, hsa-miR-548o-3p, hsa-miR-548p, hsa-miR-548w, hsa-miR-548x-3p, hsa-miR-557, hsa-miR-559, hsa-miR-561-3p, hsa-miR-567, hsa-miR-5688, hsa-miR-570-3p, hsa-miR-573, hsa-miR-582-3p, hsa-miR-586, hsa-miR-593-3p, hsa-miR-603, hsa-miR-605-5p, hsa-miR-607, hsa-miR-608, hsa-miR-621, hsa-miR-624-3p, hsa-miR-629-3p, hsa-miR-6504-3p,
hsa-miR-655-3p, hsa-miR-657, hsa-miR-659-3p, hsa-miR-671-3p, hsa-miR-6835-3p, hsa-miR-6866-3p, hsa-miR-6893-3p, hsa-miR-7-1-3p, hsa-miR-7-2-3p, hsa-miR-7153-5p, hsa-miR-761, hsa-miR-875-3p, hsa-miR-876-3p, hsa-miR-877-3p, hsa-miR-885-3p, hsa-miR-920, hsa-miR-922, hsa-miR-924, hsa-miR-933, hsa-miR-939-5p, hsa-miR-96-3p
